Organism: Rattus norvegicus
Source: miEAA, miRWalk Pathways mature

microRNAs (3):
rno-miR-146a-5p, rno-miR-128-3p, rno-miR-290

microRNA set: P04373 5HT1 type receptor mediated signaling pathway
